WAY-331434
Homo sapiens, Probes & Drugs

Targets (13):
- ALDH1A1 (aldehyde dehydrogenase 1 family member A1): biochemical pActivity 5.05
- ALOX15 (arachidonate 15-lipoxygenase): biochemical pActivity 4.9
- CASP1 (caspase 1): biochemical pActivity 4.4
- FBXO3 (F-box protein 3): biochemical pActivity 5.25
- FFP: biochemical pActivity 5.55
- HPGD (15-hydroxyprostaglandin dehydrogenase): biochemical pActivity 4.75
- HSD17B10 (hydroxysteroid 17-beta dehydrogenase 10): biochemical pActivity 5.2
- KDM4E (lysine demethylase 4E): biochemical pActivity 4.4
- KMT2A (lysine methyltransferase 2A): biochemical pActivity 4.55
- MAPT (microtubule associated protein tau): biochemical pActivity 5.1
- MEN1 (menin 1): biochemical pActivity 4.55
- RORC (RAR related orphan receptor C): biochemical pActivity 4.7
- TGR: biochemical pActivity 4.35
